Phenotype: resistance to chemicals: decreased (cycloheximide)
Species: Candida albicans SC5314
Database: Candida Genome Database phenotype annotations
Parent terms: is a resistance to chemicals: decreased

Genes whose perturbation gives this phenotype (8):
- CDR1 (ATP-binding cassette multidrug transporter): reduction of function, heterozygous diploid, classical genetics PMID:15381123; reduction of function, heterozygous diploid, classical genetics, D327N, D327A, D1026N, D1026A, and D327N/D1026N mutations lead to severely impaired ATPase activity a PMID:17144665; null, homozygous diploid, classical genetics PMID:8891134
- ERG24 (delta(14)-sterol reductase): null, homozygous diploid, classical genetics PMID:11897574
- ERG1 (squalene monooxygenase): repressible, heterozygous diploid, classical genetics PMID:16246085
- NAG4 (Nag4p): null, homozygous diploid, classical genetics PMID:12589826; null, homozygous diploid, classical genetics PMID:12076781
- CET1 (polynucleotide 5'-phosphatase): null, homozygous diploid, classical genetics PMID:12477801
- NAG6 (dynamin-like GTPase): null, homozygous diploid, classical genetics PMID:12076781
- ERG3 (C-5 sterol desaturase): null, homozygous diploid, classical genetics PMID:12878497
- NAG3 (Nag3p): null, homozygous diploid, classical genetics PMID:12589826; null, homozygous diploid, classical genetics PMID:12076781
